# hsa-miR-4477b

Organism: Homo sapiens
Source: Harmonizome dataset TargetScan Predicted Conserved microRNA Targets
Set type: microRNA
Association: target gene-microRNA associations predicted using conserved miRNA seed sequences
Measurement: association by computational motif search

Genes (458):
MAP4K4, BMP2, GNPNAT1, TIMMDC1, SPIN1, PSEN2, UNC50, ING3, CHD6, PWP1, FGD4, IPCEF1, PABPC1, PDCD10, MBTPS2, ENOSF1, TPD52L2, ANOS1, CFDP1, OSBPL6, GOLGA3, MPZ, VPS13C, LRRC7, ELFN2,
CEP63, COPS2, MGAT4A, EPHA7, PON2, N4BP2, ACVR2A, LRRC19, CFAP91, SLC41A1, CNTNAP2, LARP1B, CETN1, MAGI3, INHBB, RPRM, MKRN3, RAPH1, CREG1, PAXBP1, RHOBTB1, PANK3, FLRT3, COPZ1, YTHDF1,
PPARGC1B, TRERF1, HIVEP1, GLTP, TRAF6, GLCE, MRPL17, WWP1, THOC2, NDUFS1, N4BP1, ANP32E, TCEA1, CPD, KIRREL2, C3orf52, RBM17, AEN, TDRD6, PSME4, PRPSAP1, ZNF689, RNF115, SRSF2, SYNCRIP,
DHX40, HSPA9, SMAP2, TMBIM6, RRAGB, REV1, PPHLN1, SDK1, IRX6, NANP, HES5, SMG6, KALRN, TGFA, ATG4A, GREM1, TRAF3, HECTD1, LRPAP1, ERLIN1, NBEA, TMTC2, ARPP19, ARFGEF2, LMBR1,
SLC1A2, EPM2AIP1, PTPN9, UMOD, TPK1, MDGA2, RAI1, PIK3CG, SORCS3, TAB3, PGAP1, SEMA3E, NDST2, CALM1, DLG1, SACM1L, CLDN1, ENPP3, ZNF521, DPYSL2, GPT2, EMILIN2, AHSG, HEXIM1, MCMBP,
DYNLRB1, SUZ12, ZER1, PDGFRA, RGS3, CDON, COCH, PARD3B, LEMD2, HOXC10, HFE, SPTSSA, STON1, CD36, RAI14, SHF, GPR83, RAPGEF5, CCN4, OST4, EN1, WSB2, LUZP2, MTMR8, DTD2,
TCF4, CDC42SE1, GPHN, TEAD1, DAZAP2, NCOA4, BRCA2, KAT6A, ITPR3, CPEB1, GPR22, NEK7, IGDCC3, NRIP1, PATL1, EPHA3, STMP1, ECPAS, SSH2, TMT1A, IRS2, TBC1D5, KCNN3, ANKRD33B, GDI1,
BNC2, ZNF608, CCNJ, CEBPD, MOSPD2, SLC50A1, ATG5, PRKCZ, PCSK6, SIPA1L2, DLGAP2, PRKCA, E2F3, MED13, PHAX, CEP57, ARHGEF3, MAML3, ATF7IP, GSS, SNCAIP, CAMTA1, FKBP15, SPOPL, SLC10A7,
SLC1A4, ACTN2, ESRRG, DMXL1, ACSL1, HIPK3, BMP6, MBP, PIK3C2A, MAPK10, SGTB, EFCAB14, MTR, FAM76B, FGF9, BRWD3, GAS1, EIF4G2, CPNE5, KCNK10, RPS6KA3, TIPRL, ERI1, KCNJ3, STAM2,
NR3C1, INTS6, GABRE, EIF2S1, CNOT6L, KLHL28, MGAT3, ZXDC, GALNT7, NALF2, GABRA6, CACNB1, TBC1D14, FOXQ1, ADARB1, RGS9, HMGXB4, ARL3, CCDC88A, DNMBP, SLC25A27, C1GALT1, PTBP2, REEP1, HS3ST2,
NAP1L1, EPB41L3, SHROOM3, HMBOX1, ANXA11, ZBTB7A, TPP2, CPNE8, NAPEPLD, RAP2C, MYO10, LRP6, MOB1B, GTF2I, SEPTIN11, SEC61A2, RYR3, MECOM, KCNA5, PPTC7, CMTM6, PID1, RALGPS2, ELL2, PCYT1B,
QRICH1, ATP6V0E1, FRA10AC1, DCUN1D5, MN1, SRSF3, MTMR6, PBOV1, THRB, KCNQ5, VAT1L, DPY19L3, JAG1, C1orf21, PTPRO, OSBP, SLITRK4, PAX8, POU2F3, MAPK4, TOR3A, TMEM229A, CACHD1, MAGI2, RALGPS1,
RNF216, ABCC4, COBLL1, COTL1, NCOA1, TRABD, MBOAT2, PPP6R2, JUN, MBLAC2, SH3BP4, RHBDL3, CBR4, LMTK2, VAMP2, AHCYL1, TENM3, PHF6, KPNA4, SNX6, GAS2, PEA15, LRRC75A, NID1, LPCAT2,
DENND11, EN2, CPT1A, CASC3, CDH8, ZNF287, SHISA6, CTDSPL2, RAPGEF2, MAPK14, RAP2A, PDE7A, USP37, YTHDF3, THUMPD3, ZFP36L2, CDH11, CHMP2B, AGFG1, LRRC10B, ZNF292, DICER1, CLMN, HNRNPC, CCNT2,
ANKRD13A, ATP6V1G1, XKR6, AMPD3, SMG1, CFL2, GPR85, AKAP6, EYA4, BEND4, AKT1S1, EBF3, SNX30, ESYT2, MEX3A, VPS53, PRICKLE2, CCDC117, TRIM9, SP3, RRAGD, FNBP1L, CCDC50, SLC38A1, ABCA2,
WAPL, SOX9, ARID2, DYRK1A, PAPPA, TLL2, EPB41L4B, ANKFY1, FBXW2, SPTLC2, SLC9A6, SIK2, DDX3X, CDK6, MCTS1, KRAS, ELMO1, ZDHHC7, SEC23IP, XIAP, MON2, NFIA, GPR155, RAVER1, ELAPOR2,
PPM1A, ZNF652, SF3B3, ZNF24, ATP6V0A2, MTMR3, MLEC, TUB, SOCS3, NPTX1, ABL2, TOMM20, ZNF507, PHIP, ELMOD2, NDFIP2, RNF125, OXSR1, YOD1, PITPNM3, DDIT4L, PPM1E, ETV1, SRRM4, LIMCH1,
TMEM236, NUFIP2, ATP11A, ZCCHC14, AFF4, SCML4, AK4, DIO2, KLF13, CACNG2, RAPGEF1, TTC9, SLAIN2, AAK1, CERS6, PRDM16, SLC4A4, RPS6KB1, SHANK2, LPP, CTDSPL, ST6GAL2, PHF14, RIMKLB, GRIK3,
CSNK1G1, KIF21B, MDGA1, ZNF618, CDH6, TMEM229B, SFMBT2, SNX27

Link: http://www.targetscan.org/cgi-bin/targetscan/vert_70/targetscan.cgi?mirg=hsa-miR-4477b
